Inflammatory Response Pathway
Homo sapiens, miEAA, miRPathDB WikiPathways mature

microRNAs (7):
- hsa-miR-29b-3p
- hsa-miR-503-3p
- hsa-miR-7114-5p
- hsa-miR-29a-3p
- hsa-miR-146a-5p
- hsa-miR-29b-1-5p
- hsa-miR-29c-3p
